# forelimb morphogenesis

Organism: Homo sapiens
Source: Harmonizome dataset GO Biological Process Annotations 2025
Set type: biological process
Association: gene-biological process associations from curated gene annotations
Measurement: association by literature curation

The process in which the anatomical structures of the forelimb are generated and organized. The forelimbs are the front limbs of an animal, e.g. the arms of a human. (Gene Ontology, GO_0035136)

Genes (11):
IFT122, TFAP2B, NIPBL, TFAP2A, WNT7A, CACNA1C, TBX5, TBX3, OSR2, OSR1, ZNF358

Link: http://amigo.geneontology.org/amigo/term/GO:0035136
